Phenotype: Anterior open-bite malocclusion
Species: Homo sapiens
Database: Human Phenotype Ontology gene annotations
Description: Anterior open bite is a malocclusion characterized by a gap between the anterior teeth (incisors), that is, by a deficiency in the normal vertical overlap between antagonist incisal edges when the posterior teeth are in occlusion.
Identifier: HP:0009102
Synonyms: Absence of overlap of anterior upper and lower teeth; Anterior open bite; Anterior open bite between upper and lower teeth; Anterior openbite; AOB; Apertognathia malocclusion
Parent terms: is a Dental malocclusion; is a Open bite

Genes with this phenotype in their diseases (15):
- KLK4 (kallikrein related peptidase 4): amelogenesis imperfecta type 2A1 (OMIM:204700, 1/2)
- RELT (RELT TNF receptor): amelogenesis imperfecta, type 3C (OMIM:618386)
- KCNN3 (potassium calcium-activated channel subfamily N member 3): Zimmermann-Laband syndrome (ORPHA:3473, frequent)
- MMP20 (matrix metallopeptidase 20): amelogenesis imperfecta hypomaturation type 2A2 (OMIM:612529, 1/2)
- ITGB6 (integrin subunit beta 6): amelogenesis imperfecta type 1H (OMIM:616221, 12/20)
- ENAM (enamelin): amelogenesis imperfecta type 1C (OMIM:204650)
- KCNH1 (potassium voltage-gated channel subfamily H member 1): Zimmermann-Laband syndrome (ORPHA:3473, frequent)
- GNAI3 (G protein subunit alpha i3): auriculocondylar syndrome 1 (OMIM:602483)
- BMP2 (bone morphogenetic protein 2): short stature, facial dysmorphism, and skeletal anomalies with or without cardiac anomalies 1 (OMIM:617877, 5/10)
- AMELX (amelogenin X-linked): amelogenesis imperfecta type 1E (OMIM:301200, 1/1)
- ATP6V1B2 (ATPase H+ transporting V1 subunit B2): Zimmermann-Laband syndrome (ORPHA:3473, frequent)
- DSPP (dentin sialophosphoprotein): dentinogenesis imperfecta type 3 (OMIM:125500)
- SACK1H (scaffolding CK1 anchoring protein H): amelogenesis imperfecta, type 3A (OMIM:130900)
- FAM20A (FAM20A golgi associated secretory pathway pseudokinase): Enamel-renal syndrome (ORPHA:1031, occasional)
- GPR68 (G protein-coupled receptor 68): amelogenesis imperfecta, hypomaturation type, IIa6 (OMIM:617217, 1/10)
